# Vici syndrome

Organism: Homo sapiens
Source: DISEASES (Jensen lab), knowledge channel; confidence from 1 to 5

A syndrome characterized by callosal agenesis, cataracts, cardiomyopathy, combined immunodeficiency and hypopigmentation. It has material basis in mutation in the EPG5 gene on chromosome 18q12.3.

Genes annotated directly (1):
- EPG5 (ectopic P-granules 5 autophagy tethering factor): confidence 5, MedlinePlus

Identifier: DOID:0060356
Synonyms: absent corpus callosum, cataract immunodeficiency; EPG5-RELATED CONDITION; immunodeficiency with cleft lip/palate, cataract, hypopigmentation, and absent corpus callosum; VICIS
Parent terms: is a autosomal recessive disease; is a syndrome; is a cataract; is a Agenesis of Corpus Callosum
